PAPOLG
Homo sapiens, Harmonizome dataset Pathway Commons Protein-Protein Interactions

poly(A) polymerase gamma. This gene encodes a member of the poly(A) polymerase family which catalyzes template-independent extension of the 3' end of a DNA/RNA strand. This enzyme shares 60% identity to the well characterized poly(A) polymerase II (PAPII) at the amino acid level. These two enzymes have similar organization of structural and functional domains. This enzyme is exclusively localized in the nucleus and exhibits both nonspecific and CPSF (cleavage and polyadenylation specificity factor)/AAUAAA-dependent polyadenylation activity. This gene is located on chromosome 2 in contrast to the PAPII gene, which is located on chromosome 14. [provided by RefSeq, Jul 2008] (NCBI Entrez Gene Database, 64895)

Link: http://www.ncbi.nlm.nih.gov/gene/64895
Set type: interacting protein
Association: protein-protein associations from low-throughput or high-throughput protein-protein interaction data
Measurement: association by data aggregation

Genes (6):
DHX29 LZTR1 NFYA NPM1 PCBD1 UBC
